nuclear-transcribed mRNA catabolic process, nonsense-mediated decay (GO:0000184)
Mus musculus, miEAA, GO Annotations indirect mature

microRNAs (29):
mmu-miR-466m-3p, mmu-miR-466o-3p, mmu-miR-329-3p, mmu-miR-706, mmu-miR-15a-5p, mmu-miR-3474, mmu-miR-10b-5p, mmu-miR-7b-5p, mmu-miR-339-5p, mmu-miR-342-3p, mmu-miR-466q, mmu-miR-574-3p, mmu-let-7b-5p, mmu-miR-188-5p, mmu-miR-324-3p, mmu-miR-883b-5p, mmu-miR-667-3p, mmu-miR-7000-3p, mmu-miR-669c-3p, mmu-miR-126a-5p, mmu-miR-26a-5p, mmu-miR-3063-3p, mmu-miR-466i-3p, mmu-miR-1224-5p, mmu-miR-362-3p,
mmu-miR-3473c, mmu-miR-467f, mmu-miR-466f-3p, mmu-miR-10a-5p
